Organism: Homo sapiens
Source: Harmonizome dataset NURSA Protein Complexes
Set type: protein complex
Association: protein-protein complex associations by identification of protein in complex recovered using IP-MS
Measurement: protein complex by immuno-precipitation followed by mass spectrometry

Genes (175):
RPS4X, WDR43, NOLC1, DAW1, RAB37, H2BC13, ZBTB21, SMC3, RPS29, HSPA4L, CYP39A1, RPS28, A2ML1, MS4A4E, EEF1G, NPM1, TDRD7, PSME2, FLNA, TRIM33, GET4, DLST, KCNH7, VCAN, PIP,
STAG1, BAG6, DPYSL5, RARS1, TCOF1, SHROOM3, FHL3, JUP, DNAH11, PROZ, TAF6, LOC100132015, HSPA1L, TUBB4B, ADGRE1, SBSN, BLTP3A, CALML5, FLG2, RBM33, RPS14, HSPA1A, TUBB, DPYSL2, RUVBL2,
SMARCE1, OTOP1, HSPA5, WAPL, DSP, PADI1, CCDC15, RBBP5, SP1, EEF1D, CSTA, RPS3, PCBP1, EEF1A1, CAPRIN1, KIF14, HSPB1, SOCS6, PACS1, EXOSC10, PRDX1, AMY1C, HNRNPU, TNNI1, GALNT12,
ARAF, GTF3C1, UBQLN1, GTF2I, PDS5A, ADD1, VIM, GON4L, TFG, SMCR8, GTF3C5, ACTB, XRCC6, PPM1G, ATR, ATRIP, PCLO, TOP2A, RUVBL1, CNTLN, LMNA, RAD21, SORD, FBXO31, ASXL1,
DDB1, GSDMC, NDUFA9, TUBA1C, PLA2G4B, POLR3B, RBBP4, CCAR1, DCD, PSME1, ACTG1, MAST4, DHX36, HSPA8, STRN4, RPL23A, RPLP1, RPL31, RPS13, HEATR5B, UBC, CHD3, HAND2, RPL11, ERCC6,
HTN3, CTR9, RPL7, SLC6A8, NUMA1, PRH2, UBL4A, PRDX2, RPLP2, RPS10, SEPTIN9, LYZ, HCFC1, CLTC, EXOSC7, CDCA5, WDR37, ELF2, H4C1, ABCC2, MDC1, IL16, HRNR, PBRM1, TMPO,
PDS5B, FGA, RPS18, C4A, HDAC1, STAG2, NUCLEOLIN, BAP1, MORC4, SMC1A, MAPKBP1, ABCA1, RPLP0, H2AC12, RPS23, TRIM21, GAPDH, LOC646377, USP13, ACTL6A, RPL19, GNGT1, RPS9, CTTNBP2, TPX2

Gene set: BL988 (PDS5A)
